# MKS1

Organism: Homo sapiens
Source: Harmonizome dataset Pathway Commons Protein-Protein Interactions
Set type: interacting protein
Association: protein-protein associations from low-throughput or high-throughput protein-protein interaction data
Measurement: association by data aggregation

Meckel syndrome, type 1. The protein encoded by this gene localizes to the basal body and is required for formation of the primary cilium in ciliated epithelial cells. Mutations in this gene result in Meckel syndrome type 1 and in Bardet-Biedl syndrome type 13. Multiple transcript variants encoding different isoforms have been found for this gene. [provided by RefSeq, Sep 2009] (NCBI Entrez Gene Database, 54903)

Genes (9):
- DDX24 (DEAD-box helicase 24)
- GLI1 (GLI family zinc finger 1)
- GLI2 (GLI family zinc finger 2)
- GLI3 (GLI family zinc finger 3)
- NRF1 (nuclear respiratory factor 1)
- SMAD2 (SMAD family member 2)
- SUFU (SUFU negative regulator of hedgehog signaling)
- TMEM67 (transmembrane protein 67)
- UBC (ubiquitin C)

Link: http://www.ncbi.nlm.nih.gov/gene/54903
